Organism: Homo sapiens
Source: Harmonizome dataset GO Biological Process Annotations 2023
Set type: biological process
Association: gene-biological process associations from curated gene annotations
Measurement: association by literature curation

Genes (10):
SLCO1C1, SLC3A2, SLC22A9, SLC7A5, FFAR4, CRYM, SERPINA7, SLC7A8, SLC16A2, SLC16A10

Gene set: hormone transport
The directed movement of hormones into, out of or within a cell, or between cells, by means of some agent such as a transporter or pore. (Gene Ontology, GO_0009914)
Link: http://amigo.geneontology.org/amigo/term/GO_0009914
